# Sp2 (Sp2 transcription factor)

Organism: Mus musculus
Source: RegNetwork

Targets (9):
- Alox8 (arachidonate 8-lipoxygenase)
- Foxp3 (forkhead box P3)
- Gmeb2 (glucocorticoid modulatory element binding protein 2)
- Gtf2a1 (general transcription factor II A, 1)
- Hspa1b (heat shock protein family A (Hsp70) member 1B)
- Mt3 (metallothionein 3)
- Pcyt1a (phosphate cytidylyltransferase 1, choline, alpha isoform)
- Sp2 (Sp2 transcription factor)
- Ucp2 (uncoupling protein 2 (mitochondrial, proton carrier))
